Organism: Homo sapiens
Source: Human Protein Atlas

Genes (89):
- ABHD1 (abhydrolase domain containing 1)
- AC008162.2
- C1QTNF3 (C1q and TNF related 3)
- CCDC152 (coiled-coil domain containing 152)
- CCDC180 (coiled-coil domain containing 180)
- CCL3 (C-C motif chemokine ligand 3)
- CCL3L3 (C-C motif chemokine ligand 3 like 3)
- CCR2 (C-C motif chemokine receptor 2)
- CD28 (CD28 molecule)
- COX6A2 (cytochrome c oxidase subunit 6A2)
- CTAG1B (cancer/testis antigen 1B)
- CXorf49B (chromosome X open reading frame 49B)
- DAZ1 (deleted in azoospermia 1)
- DAZ3 (deleted in azoospermia 3)
- DAZ4 (deleted in azoospermia 4)
- DCC (DCC netrin 1 receptor)
- EHD3 (EH domain containing 3)
- EIF5 (eukaryotic translation initiation factor 5)
- ENSG00000269590
- ENSG00000285585
- ENSG00000291315
- EYA2 (EYA transcriptional coactivator and phosphatase 2)
- FAM133A (family with sequence similarity 133 member A)
- FAM209B (family with sequence similarity 209 member B)
- FAM227B (family with sequence similarity 227 member B)
- GOLGA6B (golgin A6 family member B)
- GOLGA6L2 (golgin A6 family like 2)
- GOLGA6L7 (golgin A6 family like 7)
- GPR151 (G protein-coupled receptor 151)
- GPRC6A (G protein-coupled receptor class C group 6 member A)
- H1-10 (H1.10 linker histone)
- H2BC26 (H2B clustered histone 26)
- H2BN1 (H2B.N variant histone 1)
- HESX1 (HESX homeobox 1)
- HSF4 (heat shock transcription factor 4)
- HYCC2 (hyccin PI4KA lipid kinase complex subunit 2)
- IGHE (immunoglobulin heavy constant epsilon)
- IGHV1-2 (immunoglobulin heavy variable 1-2)
- IGHV1OR21-1 (immunoglobulin heavy variable 1/OR21-1 (non-functional))
- IGKJ1 (immunoglobulin kappa joining 1)
- IGKV3-20 (immunoglobulin kappa variable 3-20)
- IGKV3OR2-268 (immunoglobulin kappa variable 3/OR2-268 (non-functional))
- IGKV6-21 (immunoglobulin kappa variable 6-21 (non-functional))
- IGLC2 (immunoglobulin lambda constant 2)
- IGLV2-33 (immunoglobulin lambda variable 2-33 (non-functional))
- IGLV2-8 (immunoglobulin lambda variable 2-8)
- IGLV3-9 (immunoglobulin lambda variable 3-9)
- IL17A (interleukin 17A)
- KCNK1 (potassium two pore domain channel subfamily K member 1)
- LNP1 (leukemia NUP98 fusion partner 1)
- LOC128092252 (uncharacterized LOC128092252)
- LRRC69 (leucine rich repeat containing 69)
- MAGEB16 (MAGE family member B16)
- MAGEB3 (MAGE family member B3)
- MICB (MHC class I polypeptide-related sequence B)
- NCMAP (non-compact myelin associated protein)
- NDNF (neuron derived neurotrophic factor)
- NEU1 (neuraminidase 1)
- NXF2B (nuclear RNA export factor 2B)
- OTUD5 (OTU deubiquitinase 5)
- PAGE2 (PAGE family member 2)
- PAGE2B (PAGE family member 2B)
- PKD1L1 (polycystin 1 like 1, transient receptor potential channel interacting)
- PNLIPRP1 (pancreatic lipase related protein 1)
- POTEA (POTE ankyrin domain family member A (gene/pseudogene))
- PPP1R2B (PPP1R2 family member B)
- PRDM5 (PR/SET domain 5)
- RBMY1A1 (RNA binding motif protein Y-linked family 1 member A1)
- RBMY1E (RNA binding motif protein Y-linked family 1 member E)
- RBMY1F (RNA binding motif protein Y-linked family 1 member F)
- RBMY1J (RNA binding motif protein Y-linked family 1 member J)
- ROR2 (ROR family WNT receptor 2)
- RORA (RAR related orphan receptor A)
- ST6GAL1 (ST6 beta-galactoside alpha-2,6-sialyltransferase 1)
- TDRD15 (tudor domain containing 15)
- TDRD5 (tudor domain containing 5)
- TIGD4 (tigger transposable element derived 4)
- TMPRSS3 (transmembrane serine protease 3)
- TOR3A (torsin family 3 member A)
- TRAJ47 (T cell receptor alpha joining 47)
- TSPY1 (testis specific protein Y-linked 1)
- TSPY10 (testis specific protein Y-linked 10)
- TSPY2 (testis specific protein Y-linked 2)
- TSPY3 (testis specific protein Y-linked 3)
- TSPY4 (testis specific protein Y-linked 4)
- TSPY8 (testis specific protein Y-linked 8)
- TSPY9 (testis specific protein Y-linked 9)
- UBE2QL1 (ubiquitin conjugating enzyme E2 QL1)
- ZBTB21 (zinc finger and BTB domain containing 21)

Gene class: Cell line expression cluster 20: Myeloma - Immune response
